Organism: Homo sapiens
Source: Enrichr library ARCHS4 IDG Coexp
Set type: genes whose expression correlates most with the named gene across public RNA-seq samples
Resource: http://amp.pharm.mssm.edu/archs4

Genes (299):
SNX18P26, SH3TC1, PML, DEFB109A, YPEL3, AVP, OPLAH, AC108938.5, TMEM86B, HBB, REP15, YOD1, TSC22D3, KCNIP2, PRR5, FAM30C, ZNF189, TSPO2, ORAI1, BMS1P2, SUN2, AOC3, C1RL, RBAK-RBAKDN, IFITM2,
SEPTIN1, C3orf80, PPP1R35, AC004381.8, CNPPD1, FAM30B, PCBP2, OR2W3, R3HDM4, CLSTN2, IGHJ3, TMEM102, HIPK4, LTB4R2, RP11-23J9.7, ENPP7P4, TRIM58, PDPK2P, FBXO7, NAPA, DCAF12, GYPC, SASH3, ARRDC2, TMCC2,
PNPLA2, FMO2, CDIPT, INKA1, HCG9P5, SYNE3, RP11-505K9.4, CTSF, ADIPOR1, RIN3, AL513122.2, BST2, HCG4P7, RAB37, TNS1, GSTK1, SLC25A39, GUK1, AK1, HPS1, SCRN2, B3GNT8, GUCY1A1, RP11-1221G12.2, RP13-104F24.1,
RP5-937E21.8, SLC25A37, ACAP1, RP11-495P10.10, ZBED1, ECEL1P1, HBA1, TSPAN32, RP11-458D21.5, FGF16, GIMAP1, EML3, KIAA0040, MAP3K11, APOL3, EGFL7, NR1H2, TBC1D10C, PFN1P3, PARP4P3, FKBP8, CDRT15, DOK3, MIMS2, LINGO3,
LMO2, FES, STRADB, AC144568.4, NFE2, PBXIP1, PLIN1, RP11-403P17.5, HCG27, RGS19, OGFOD2, IGFBP7, MPP1, GLUD1P6, XX-FW81066F1.2, RP11-141C7.2, MAN2A2, RP11-403I13.4, HHEX, ATG9A, PPP1R2P1, ASCC2, NAPRT, RP11-343C2.9, DMTN,
JMJD8, ARL6IP4, MYADM, PHOSPHO1, SLC39A3, RNASE4, EMID1, LMOD1, UBXN6, RP11-84A14.6, ZNRF2P2, PECAM1, CSPG4P11, ABTB1, ADIPOQ, GPAA1P1, TAF1C, BCL2L1, MGLL, WDTC1, ALAS2, NAA60, RP11-574E24.3, SCARF1, PTPRCAP,
RP11-903H12.5, WDR81, DEF6, CD74, CYBA, MAP2K3, MSX2P1, E2F4, TRIM10, VPS11, AL365273.1, CAT, PTCHD3P1, GNA15, PIM1, NPR1, BMS1P3, ACR, FOXN3, OSBP2, PINK1, LYL1, AGPAT2, OR2A1, RP11-123K3.4,
AC093724.2, SPINK2, RNF220, LIPE, RP11-343C2.7, CIDEC, RGL2, ME3, SNX20, VPS51, TRIOBP, STK40, RP11-403I13.9, SELL, IKBKE, AC006033.22, DES, CHST13, ADIRF, LIMD2, PRAM1, NINJ2, GPD1, IGHJ1, SIPA1,
PNRC1, DUSP1, HBA2, RP11-382B18.5, MBOAT7, AC005779.2, BMS1P7, CTD-2104P17.1, HBM, ARHGAP25, C14orf180, PLA2G15, PFN1P6, EPB42, RP11-885B4.2, FECH, PCDHB7, SEMA3G, ANXA11, FLOT2, AC027682.1, APBB1IP, GMEB2, MAF1, TCTA,
SHKBP1, IGHJ2P, YPEL4, PFKL, SLC8B1, MFNG, CSPG4P5, VSIR, AC010547.9, RP11-420K14.2, GPIHBP1, CSPG4P13, RP3-465N24.5, RILP, ARHGDIB, ACSS1, STUB1, MARCHF8, AVPR2, TRPV2, RBM38, NATD1, AC241585.1, DEFB109D, FERMT3,
SSPN, POLDIP2, SPSB3, RNF10, PDLIM2, PYCARD, TPP1, AQP7, UNC13D, SLC66A2, NEURL4, STING1, ARMC5, HSPA12B, CIDEA, ZBTB45P1, RP11-141C7.5, LEP, TNS2, UBA7, TALDO1, CD34, AF011889.5, HLA-E, PPP1R9B,
TRARG1, SYNM, ICAM3, RP11-96C23.11, ERMAP, RP11-1223D19.1, IL16, CTD-2285G11.1, PLIN4, FOXO4, NUCB1, LSP1, PSMF1, HBQ1, GOLGA8M, OR2C3, FAM117A, AC131097.4, YTHDF3, CBFA2T3, RP11-303G3.6, CHRDL1, CTD-2547E10.6, YBX3

Gene set: GPR146 IDG GPCR ARCHS4 coexpression
